Organism: Rattus norvegicus
Source: MSigDB C2, Enrichment Map gene sets
Note: members projected from human orthologs

Genes (54):
Atf2, B2m, Ccl4, Ccr5, Cd247, Cd3d, Cd3e, Cd3g, Cd4, Cd8a, Cd8b, Eomes, Faslg, Fos, Gadd45b, Gadd45g, Gzma, Hlx, Ifng, Il12a, Il12b, Il12rb2, Il18, Il18r1, Il1b,
Il1r1, Il2, Il2ra, Il2rg, Il4, Jak2, Lck, Map2k3, Map2k6, Mapk14, Mtor, Nfkb1, Nfkb2, Nos2, Ppp3ca, Ppp3cb, Ppp3r1, Rab7a, Rela, Ripk2, RT1-Da, Socs1, Sphk2, Stat1, Stat3,
Stat4, Stat5a, Stat6, Tbx21

Pathway: PID_IL12_2PATHWAY
